Set: Frontonasal dysplasia
Species: Homo sapiens
Database: Enrichr library Rare Diseases GeneRIF ARCHS4 Predictions
Set type: genes associated with a disease
Resource: https://www.ncbi.nlm.nih.gov/gene/about-generif

Genes (200):
ABL1, AC027682.1, ADAMTS7, ADGRA2, ADGRL2, ADRA1D, AFDN, AFF4, AJUBA, AMOTL1, AMOTL2, ASAP3, B4GALNT4, BCAR1, BCAR3, BOC, C11orf91, C22orf23, CACHD1, CACNA1G, CAPRIN1, CBX1, CBX2, CD276, CDC42BPB,
CDH11, CDON, CH507-42P11.8, CHST3, CNN3, CNOT12, CNTFR, COL11A1, COL14A1, COL1A2, COL26A1, COL2A1, COL4A5, COL5A1, COL5A2, CSNK1E, CSPG4P10, CSPG4P11, CTNNA1, CTNNB1, CTNND1, DAB2IP, DAG1, DBN1, DCHS1,
DENND2B, DLG5, DOCK1, ECEL1, EDNRA, EFNB2, EFS, EGFLAM, EPHA2, EPHB3, EPHB4, ERF, EXTL3, FAT4, FBN3, FBXL19, FERMT2, FGD1, FGFR1, FIGNL2, FKBP10, FOXC1, FSCN1, FSTL1, FZD2,
GAS1, GLI2, GLI3, GLIS2, GOLGA2P10, HMCN1, HMGA2, HNRNPA0, HNRNPA1, HNRNPU, HOXD9, IGF2BP1, IGFBP2, IGSF3, IL17RD, ILF3, ISYNA1, KCTD15, KCTD16, KDELR1, KDM4A, KHDRBS1, KIRREL1, LAMB1, LCMT2,
LIPI, LLGL1, LMNB2, LRATD2, LRP6, LZTS2, MACROH2A2, MARVELD1, MDFI, MDK, MFAP2, MICALL1, MID1, MRC2, MYH10, NEO1, NEURL4, NFATC4, NGFR, NLGN2, NONO, NOTCH2, NOTCH3, NR2F1, NR2F2,
NT5DC2, NXN, NYNRIN, OR2C3, PCBP2, PIP5K1A, PLEKHG5, PLK2, PLXNA1, POFUT2, PRRC2B, PRSS12, PTGFRN, PTK7, PTPRK, PTPRS, PXDN, RAI14, RARG, RBM15B, RCN1, RCOR2, ROR2, RP11-123K3.4, RP11-23J9.7,
RP11-768G7.1, RYK, SELENON, SEMA3F, SEMA6C, SEPTIN10, SERINC2, SERPINH1, SERTAD4, SH3PXD2B, SHC1, SIX5, SLC38A2, SLC4A2, SMAD6, SMARCD1, SMIM45, SMO, SMURF1, STRN4, TBC1D16, TCF3, TEAD1, TEAD2, TEAD3,
TENM3, TFAP2A, THBS3, TJP1, TNFRSF10B, TNPO1, TP53BP2, TRIL, TRIOBP, TSPAN11, TTYH3, TWIST1, UGT3A2, VANGL2, WLS, YAP1, YTHDF3, YY1P1, ZBTB12, ZBTB45P1, ZBTB45P2, ZBTB46, ZFTA, ZNF205, ZNF629
